regulation of miRNA transcription
Homo sapiens, Harmonizome dataset GO Biological Process Annotations 2025

Link: http://amigo.geneontology.org/amigo/term/GO:1902893
Set type: biological process
Association: gene-biological process associations from curated gene annotations
Measurement: association by literature curation

Genes (67):
- AGXT (alanine--glyoxylate aminotransferase)
- APLN (apelin)
- APP (amyloid beta precursor protein)
- AREG (amphiregulin)
- ATOH8 (atonal bHLH transcription factor 8)
- BMP4 (bone morphogenetic protein 4)
- DDX5 (DEAD-box helicase 5)
- EGFR (epidermal growth factor receptor)
- EGR1 (early growth response 1)
- ESR1 (estrogen receptor 1)
- ETS1 (ETS proto-oncogene 1, transcription factor)
- FGF13 (fibroblast growth factor 13)
- FOS (Fos proto-oncogene, AP-1 transcription factor subunit)
- FOSL1 (FOS like 1, AP-1 transcription factor subunit)
- FOXA1 (forkhead box A1)
- FOXO3 (forkhead box O3)
- GATA2 (GATA binding protein 2)
- GATA3 (GATA binding protein 3)
- GNL3 (G protein nucleolar 3)
- HIF1A (hypoxia inducible factor 1 subunit alpha)
- IL10 (interleukin 10)
- IL6 (interleukin 6)
- JUN (Jun proto-oncogene, AP-1 transcription factor subunit)
- KLF4 (KLF transcription factor 4)
- LILRB4 (leukocyte immunoglobulin like receptor B4)
- MRTFA (myocardin related transcription factor A)
- MRTFB (myocardin related transcription factor B)
- MYB (MYB proto-oncogene, transcription factor)
- MYC (MYC proto-oncogene, bHLH transcription factor)
- MYCN (MYCN proto-oncogene, bHLH transcription factor)
- NCOR1 (nuclear receptor corepressor 1)
- NCOR2 (nuclear receptor corepressor 2)
- NFATC3 (nuclear factor of activated T cells 3)
- NFATC4 (nuclear factor of activated T cells 4)
- NFIB (nuclear factor I B)
- NGFR (nerve growth factor receptor)
- NOTCH2 (notch receptor 2)
- NOTCH3 (notch receptor 3)
- NR3C1 (nuclear receptor subfamily 3 group C member 1)
- PAX6 (paired box 6)
- PDGFB (platelet derived growth factor subunit B)
- POU2F1 (POU class 2 homeobox 1)
- POU5F1 (POU class 5 homeobox 1)
- PPARA (peroxisome proliferator activated receptor alpha)
- PPARD (peroxisome proliferator activated receptor delta)
- PPARG (peroxisome proliferator activated receptor gamma)
- PRL (prolactin)
- RARA (retinoic acid receptor alpha)
- RELA (RELA proto-oncogene, NF-kB subunit)
- REST (RE1 silencing transcription factor)
- SMAD3 (SMAD family member 3)
- SMARCA4 (SWI/SNF related BAF chromatin remodeling complex subunit ATPase 4)
- SOX9 (SRY-box transcription factor 9)
- SPI1 (Spi-1 proto-oncogene)
- SREBF1 (sterol regulatory element binding transcription factor 1)
- SRF (serum response factor)
- STAT3 (signal transducer and activator of transcription 3)
- TEAD1 (TEA domain transcription factor 1)
- TERT (telomerase reverse transcriptase)
- TGFB1 (transforming growth factor beta 1)
- TGFB2 (transforming growth factor beta 2)
- TNF (tumor necrosis factor)
- TP53 (tumor protein p53)
- TWIST1 (twist family bHLH transcription factor 1)
- VEGFA (vascular endothelial growth factor A)
- WT1 (WT1 transcription factor)
- ZNF512B (zinc finger protein 512B)
